# microcephaly and chorioretinopathy 1

Organism: Drosophila melanogaster
Source: Alliance of Genome Resources disease annotations
Evidence codes: IEA electronic annotation

A syndrome that is characterized by delayed psychomotor development and visual impairment, often accompanied by short stature and has material basis in homozygous or compound heterozygous mutation in the TUBGCP6 gene.

Associated genes (1):
- Grip163 (Grip163): implicated via orthology, IEA based on TUBGCP6 (Hsa)

Identifier: DOID:0080105
Synonyms: MCCRP1; MICROCEPHALY AND CHORIORETINOPATHY, AUTOSOMAL RECESSIVE, 1; microcephaly and chorioretinopathy with or without mental retardation; Microcephaly and Chorioretinopathy with or without Mental Retardation, Autosomal Recessive; microcephaly with chorioretinopathy, autosomal recessive; TUBGCP6-RELATED CONDITION
Parent terms: is a autosomal recessive disease; is a Microcephaly and Chorioretinopathy
